# PMC2780394__F7

Organism: Homo sapiens
Source: Harmonizome dataset PFOCR Pathway Figure Associations 2024
Set type: pathway
Association: protein-pathway associations extracted from figures in published literature
Measurement: association by literature curation

The signaling network of differentially expressed proteins (Pathway Figure Optical Character Recognition, )

Genes (12):
- BAD (BCL2 associated agonist of cell death)
- CAMKK1 (calcium/calmodulin dependent protein kinase kinase 1)
- CDC42 (cell division cycle 42)
- CDK2 (cyclin dependent kinase 2)
- CDK4 (cyclin dependent kinase 4)
- CHEK1 (checkpoint kinase 1)
- CTNNB1 (catenin beta 1)
- PRKCA (protein kinase C alpha)
- RELA (RELA proto-oncogene, NF-kB subunit)
- TFF3 (trefoil factor 3)
- TP63 (tumor protein p63)
- XIAP (X-linked inhibitor of apoptosis)

Study: PMC2780394
Link: https://pfocr.wikipathways.org/figures/PMC2780394__F7.html
